Organism: Homo sapiens
Source: Harmonizome
Gene-disease associations curated from genetic association studies

## chronic kidney insufficiency; hypertension; nephrosclerosis; renal insufficiency, chronic
disease cluster belonging to disease group unknown (Genetic Association Database)
Genes: KCNMB1

## birth weight; cardiovascular diseases
disease cluster belonging to disease group metabolic (Genetic Association Database)
Genes: FTO, NR3C1

## high and low levels of cholesterol
disease cluster belonging to disease group metabolic (Genetic Association Database)
Genes: APOC1

## liver glycogenosis caused by phk deficiency
disease cluster belonging to disease group other (Genetic Association Database)
Genes: PHKB

## colorectal cancer patients
disease cluster belonging to disease group cancer (Genetic Association Database)
Genes: FHIT

## hyperlipidemias; hypertriglyceridemia; pancreatitis; steatorrhea
disease cluster belonging to disease group metabolic (Genetic Association Database)
Genes: APOC2, LPL

## bronchitis; pneumonia
disease cluster belonging to disease group infection (Genetic Association Database)
Genes: CYP1A1, CYP2E1, EPHX1, GSTM1, GSTP1, GSTT1

## chromosome aberrations; chromosome abnormality; precursor cell lymphoblastic leukemia-lymphoma
disease cluster belonging to disease group cancer (Genetic Association Database)
Genes: KRAS, RASA1

## myocardial infarction; ventricular dysfunction, left; ventricular dysfunction, right
disease cluster belonging to disease group cardiovascular (Genetic Association Database)
Genes: ACE

## hypophosphatemic rickets, x-linked dominant
A metal metabolism disorder that results from the inactivation of hormone-like substances (phosphatonins) that promote phosphate excretion which has_material_basis_in a X-linked mutation in the PHEX gene. (Human Disease Ontology, DOID_0050445)
Genes: VDR

## anxiety-related personality traits
Genes: COMT, SLC18A1

## epilepsy, temporal lobe; sclerosis
disease cluster belonging to disease group neurological (Genetic Association Database)
Genes: APOE, GABBR1, PRNP, SLC6A4

## hair colour
disease cluster belonging to disease group developmental (Genetic Association Database)
Genes: SLC45A2

## asthma drug response
disease cluster belonging to disease group immune (Genetic Association Database)
Genes: ALOX5

## folic acid deficiency; leukemia, lymphoid; lymphoblastic leukemia
disease cluster belonging to disease group cancer (Genetic Association Database)
Genes: MTHFR

## myeloproliferative disorders; thrombophilia
disease cluster belonging to disease group unknown (Genetic Association Database)
Genes: F5

## brain edema; cerebral hemorrhage;
disease cluster belonging to disease group cardiovascular (Genetic Association Database)
Genes: APOE

## chronic renal failure; kidney failure, chronic; substance withdrawal syndrome
disease cluster belonging to disease group renal (Genetic Association Database)
Genes: ACE

## anemia, sickle cell; arterial occlusive diseases; constriction, pathologic; ischemia
disease cluster belonging to disease group cardiovascular (Genetic Association Database)
Genes: HLA-DQB1, HLA-DRB1

## brain ischemia; giant cell arteritis; optic neuritis; temporal arteritis
disease cluster belonging to disease group cardiovascular (Genetic Association Database)
Genes: ITGB3

## esophagitis, peptic; gastroesophageal reflux; recurrence
disease cluster belonging to disease group unknown (Genetic Association Database)
Genes: CYP2C19

## body mass; cholesterol; triglycerides; blood pressure
disease cluster belonging to disease group metabolic (Genetic Association Database)
Genes: ACSM3

## hepatitis c, chronic; recurrence
disease cluster belonging to disease group infection (Genetic Association Database)
Genes: IFNL3

## gastrointestinal hemorrhage; henoch-schoenlein purpura; kidney diseases; purpura, schoenlein-henoch; vasculitis
disease cluster belonging to disease group unknown (Genetic Association Database)
Genes: ICAM1

## liver function
disease cluster belonging to disease group other (Genetic Association Database)
Genes: CD14, CYP17A1, PNPLA3

## amino acid metabolism, inborn errors
Genes: MMUT

## medium-chain acyl-coa dehydrogenase (mcad) deficiency
disease cluster belonging to disease group metabolic (Genetic Association Database)
Genes: ACADM

## multiple sclerosis, chronic progressive; multiple sclerosis, relapsing-remitting; psoriasis
disease cluster belonging to disease group immune (Genetic Association Database)
Genes: HLA-DRB1

## vascular dementia
A dementia that involves impairments in cognitive function caused by problems in blood vessels that feed the brain. (Human Disease Ontology, DOID_8725)
Genes: ICAM1

## decreased blood pressure and plasma triglycerides
disease cluster belonging to disease group cardiovascular (Genetic Association Database)
Genes: LPL


Collection: GAD Gene-Disease Associations
